Carney Complex
Homo sapiens, Harmonizome dataset DisGeNET Gene-Disease Associations

An autosomal dominant disease characterized by myxomas, spotty pigmentation of the skin and endocrine overactivity. (Human Disease Ontology, DOID_0050471)

Link: https://www.disgenet.org/browser/0/1/0/C1837245
Set type: disease
Association: gene-disease associations curated from genetic association studies
Measurement: genetic association by data aggregation from genome-wide association and other genetic association studies

Genes (77):
- SSTR4 (somatostatin receptor 4)
- ITGA5 (integrin subunit alpha 5)
- APRT (adenine phosphoribosyltransferase)
- GADL1 (GAD like acidic amino acid decarboxylase 1)
- CETN1 (centrin 1)
- SLC8A1 (solute carrier family 8 member A1)
- KCNJ5 (potassium inwardly rectifying channel subfamily J member 5)
- GPR42 (G protein-coupled receptor 42)
- UGT1A1 (UDP glucuronosyltransferase family 1 member A1)
- CASR (calcium sensing receptor)
- ITGB2 (integrin subunit beta 2)
- MEN1 (menin 1)
- PRL (prolactin)
- CABLES1 (Cdk5 and Abl enzyme substrate 1)
- ADRA2B (adrenoceptor alpha 2B)
- GH1 (growth hormone 1)
- HCAR3 (hydroxycarboxylic acid receptor 3)
- MSH2 (mutS homolog 2)
- POMC (proopiomelanocortin)
- SMARCA4 (SWI/SNF related BAF chromatin remodeling complex subunit ATPase 4)
- ADRA1A (adrenoceptor alpha 1A)
- ASMTL (acetylserotonin O-methyltransferase like)
- PDE11A (phosphodiesterase 11A)
- NR3C1 (nuclear receptor subfamily 3 group C member 1)
- KCNJ2 (potassium inwardly rectifying channel subfamily J member 2)
- CXCR6 (C-X-C motif chemokine receptor 6)
- BRS3 (bombesin receptor subtype 3)
- EDNRA (endothelin receptor type A)
- SGSM3 (small G protein signaling modulator 3)
- TRIM13 (tripartite motif containing 13)
- NR1I3 (nuclear receptor subfamily 1 group I member 3)
- MYH8 (myosin heavy chain 8)
- STK11 (serine/threonine kinase 11)
- MPO (myeloperoxidase)
- ADO (2-aminoethanethiol dioxygenase)
- WDR26 (WD repeat domain 26)
- RET (ret proto-oncogene)
- ACKR3 (atypical chemokine receptor 3)
- RCVRN (recoverin)
- CAT (catalase)
- CXADR (CXADR cell adhesion molecule)
- CAV1 (caveolin 1)
- AZIN2 (antizyme inhibitor 2)
- MTOR (mechanistic target of rapamycin kinase)
- ITGAL (integrin subunit alpha L)
- SST (somatostatin)
- LPAR2 (lysophosphatidic acid receptor 2)
- MAS1 (MAS1 proto-oncogene, G protein-coupled receptor)
- SDHC (succinate dehydrogenase complex subunit C)
- MFAP1 (microfibril associated protein 1)
- GNA11 (G protein subunit alpha 11)
- CYP2B6 (cytochrome P450 family 2 subfamily B member 6)
- CD19 (CD19 molecule)
- USP8 (ubiquitin specific peptidase 8)
- PRKACB (protein kinase cAMP-activated catalytic subunit beta)
- GAL (galanin and GMAP prepropeptide)
- SPG7 (SPG7 matrix AAA peptidase subunit, paraplegin)
- SDF4 (stromal cell derived factor 4)
- CD247 (CD247 molecule)
- INHA (inhibin subunit alpha)
- CDKN1B (cyclin dependent kinase inhibitor 1B)
- CYP3A4 (cytochrome P450 family 3 subfamily A member 4)
- ARR3 (arrestin 3)
- PTEN (phosphatase and tensin homolog)
- GNAS (GNAS complex locus)
- IGF1 (insulin like growth factor 1)
- AIP (AHR interacting HSP90 co-chaperone)
- PTBP2 (polypyrimidine tract binding protein 2)
- NR1I2 (nuclear receptor subfamily 1 group I member 2)
- CTNNB1 (catenin beta 1)
- PRKAR1A (protein kinase cAMP-dependent type I regulatory subunit alpha)
- DICER1 (dicer 1, ribonuclease III)
- CYP19A1 (cytochrome P450 family 19 subfamily A member 1)
- SMARCB1 (SWI/SNF related BAF chromatin remodeling complex subunit B1)
- CXCL2 (C-X-C motif chemokine ligand 2)
- PRKAR1B (protein kinase cAMP-dependent type I regulatory subunit beta)
- ITGAV (integrin subunit alpha V)
